astral microtubule organization
Gallus gallus, Gene Ontology annotations

A process that is carried out at the cellular level which results in the assembly, arrangement of constituent parts, or disassembly of astral microtubules, any of the spindle microtubules that radiate in all directions from the spindle poles.

Identifier: GO:0030953
Synonyms: astral microtubule organisation
Parent terms: is a spindle organization; is a cytoplasmic microtubule organization
Aspect: biological process
Evidence codes: IBA biological aspect of ancestor; IEA electronic annotation; ISS sequence or structural similarity

Genes annotated directly (3):
- LIMK2 (LIM domain kinase 2): involved in, ISS
- TACC2 (transforming acidic coiled-coil containing protein 2): involved in, IBA
- TACC3 (transforming acidic coiled-coil containing protein 3): involved in, IBA

Genes annotated directly: involved in, IEA (5):
DLG1, EZR, NUMA1, PLK1, RAB11A
